GO term: RNA export from nucleus
Species: Macaca mulatta
Database: Gene Ontology annotations
Description: The directed movement of RNA from the nucleus to the cytoplasm.
Identifier: GO:0006405
Synonyms: RNA export from cell nucleus; RNA export out of nucleus; RNA transport from nucleus to cytoplasm; RNA-nucleus export
Parent terms: is a RNA transport; is a nuclear export
Child terms with annotated genes: mRNA export from nucleus (49); snRNA export from nucleus (2); tRNA export from nucleus (1); pre-miRNA export from nucleus (1)
Aspect: biological process
Evidence codes: IBA biological aspect of ancestor; IEA electronic annotation

Genes annotated directly (2):
- RBM33 (RNA binding motif protein 33): involved in, IEA
- TPR (translocated promoter region, nuclear basket protein): involved in, IEA

Genes annotated directly: involved in, IBA (10):
RAE1, XPO5, NUP153, NUP62, NUP98, NUP214, NUP155, POM121C, NPAP1, NUP188

Further genes annotated to more specific terms (49):
- ALYREF (Aly/REF export factor)
- CHTOP (chromatin target of PRMT1)
- DDX25 (DEAD-box helicase 25)
- DDX39A (DExD-box helicase 39A)
- DDX39B (DExD-box helicase 39B)
- EIF4A3 (eukaryotic translation initiation factor 4A3)
- EIF4E (eukaryotic translation initiation factor 4E)
- ENY2 (ENY2 transcription and export complex 2 subunit)
- F6W8R8
- FMR1 (Fragile X messenger ribonucleoprotein 1)
- FYTTD1 (forty-two-three domain containing 1)
- GLE1 (GLE1 RNA export mediator)
- HNRNPA2B1 (heterogeneous nuclear ribonucleoprotein A2/B1)
- IWS1 (interacts with SUPT6H, CTD assembly factor 1)
- LOC693880
- LOC706140 (nuclear RNA export factor 2)
- LOC709576 (ATP-dependent RNA helicase DDX19B)
- MCM3AP (minichromosome maintenance complex component 3 associated protein)
- NCBP1 (nuclear cap binding protein subunit 1)
- NCBP2 (nuclear cap binding protein subunit 2)
- NCBP2L (nuclear cap binding protein subunit 2 like)
- NUP107 (nucleoporin 107)
- NUP133 (nucleoporin 133)
- NUP160 (nucleoporin 160)
- NUP85 (nucleoporin 85)
- NUP88 (nucleoporin 88)
- NUP93 (nucleoporin 93)
- NXF1 (nuclear RNA export factor 1)
- NXF3 (nuclear RNA export factor 3)
- NXT1 (nuclear transport factor 2 like export factor 1)
- NXT2 (nuclear transport factor 2 like export factor 2)
- PCID2 (PCI domain containing 2)
- PHAX (phosphorylated adaptor for RNA export)
- POLDIP3 (DNA polymerase delta interacting protein 3)
- RAN (RAN, member RAS oncogene family)
- RBM8A (RNA binding motif protein 8A)
- SEM1 (SEM1 26S proteasome subunit)
- SRSF3 (serine and arginine rich splicing factor 3)
- THOC1 (THO complex subunit 1)
- THOC2 (THO complex subunit 2)
- THOC3 (THO complex subunit 3)
- THOC5 (THO complex subunit 5)
- THOC6 (THO complex subunit 6)
- THOC7 (THO complex subunit 7)
- XPO1 (exportin 1)
- XPOT (exportin for tRNA)
- YTHDC1 (YTH N6-methyladenosine RNA binding protein C1)
- ZC3H11A (zinc finger CCCH-type containing 11A)
- ZC3H11D (zinc finger CCCH-type containing 11D)
